Organism: Drosophila melanogaster
Source: Gene Ontology annotations
Aspect: biological process
Evidence codes: IBA biological aspect of ancestor; IDA direct assay; IEA electronic annotation; IEP expression pattern; IGI genetic interaction; IMP mutant phenotype; ISS sequence or structural similarity; TAS traceable author statement

Genes annotated directly (66):
- drpr (draper): involved in, IMP PMID:19890048
- ssx (sister-of-Sex-lethal): involved in, IMP PMID:18245331
- Hsf (Heat shock factor): involved in, IMP PMID:21076039; IEA
- et (eye transformer): involved in, IMP PMID:20624926
- SPH93 (Serine protease homolog 93): involved in, IEP PMID:18654628
- Ets21C (Ets at 21C): involved in, IMP PMID:18245331
- CG3527 (uncharacterized protein): involved in, IMP PMID:18245331
- AttA (Attacin-A): involved in, IEP PMID:18654628; IEA
- AttB (Attacin-B): involved in, IEP PMID:18654628; IEA
- St3 (Sulfotransferase 3): involved in, IMP PMID:18245331
- Eig71Eg (Ecdysone-induced gene 71Eg): involved in, ISS PMID:8568884
- CG32706 (uncharacterized protein): involved in, IMP PMID:18245331
- Charon (charon): involved in, IMP PMID:27527593
- p38a (p38a MAP kinase): involved in, IMP PMID:19748466; IMP PMID:21076039; IEA
- Hsp27 (Heat shock protein 27): involved in, IMP PMID:21076039
- gb (genderblind): involved in, IMP PMID:24210616
- Def (Defensin): involved in, IEP PMID:18654628; IBA
- Eig71Ej (Eig71Ej): involved in, ISS PMID:8568884
- TotM (Turandot M): involved in, IEP PMID:18654628
- CG30098 (uncharacterized protein): involved in, IEP PMID:18654628
- DptB (Diptericin B): involved in, IEP PMID:18654628
- Eig71Ec (Ecdysone-induced gene 71Ec): involved in, ISS PMID:8568884
- Myo61F (Myosin 61F): involved in, IMP PMID:17855510
- Gr28b (Gustatory receptor 28b): involved in, IMP PMID:18245331
- peo (pendolino): involved in, IMP PMID:18245331
- CG2247 (uncharacterized protein): involved in, IMP PMID:18245331
- Srpk79D (Serine-arginine protein kinase at 79D): involved in, IMP PMID:18245331
- Eig71Ed (Ecdysone-induced gene 71Ed): involved in, ISS PMID:8568884
- edin (elevated during infection): involved in, IEP PMID:18654628; IMP PMID:18654628
- Eig71Ea (Ecdysone-induced gene 71Ea): involved in, ISS PMID:8568884
- p38b (p38b MAP kinase): involved in, IMP PMID:19748466; IMP PMID:21076039; IEA
- polyph (polyphemus): involved in, IMP PMID:24210616
- Trpml (Transient receptor potential cation channel, mucolipin): involved in, IMP PMID:28579255
- Der-2 (Derlin-2): involved in, IMP PMID:18245331
- CecC (Cecropin C): involved in, IEP PMID:18654628
- CSN8 (COP9 signalosome subunit 8): involved in, IMP PMID:18298797
- eater (eater): involved in, IMP PMID:16239149; IMP PMID:19890048
- Eig71Ei (Eig71Ei): involved in, ISS PMID:8568884
- Duox (Dual oxidase): involved in, IMP PMID:16272120; IEA
- Src42A (Src oncogene at 42A): involved in, IMP PMID:24788409
- ClC-b (Chloride channel-b): involved in, IMP PMID:28579255
- Cyp6a13 (Cytochrome P450 6a13): involved in, IMP PMID:18245331
- CecB (Cecropin B): involved in, IEP PMID:18654628
- Eig71Ek (Eig71Ek): involved in, ISS PMID:8568884
- Rel (Relish): involved in, IMP PMID:28579255
- Dro (Drosocin): involved in, TAS PMID:11869341
- tyf (twenty-four): involved in, IMP PMID:18245331
- Fuca (alpha-L-fucosidase): involved in, IMP PMID:18245331
- Sting (sting): involved in, IMP PMID:29924997
- Prx4 (Peroxiredoxin 4): involved in, IDA PMID:23271054
- Eig71Eb (Ecdysone-induced gene 71Eb): involved in, ISS PMID:8568884
- Pcmt (Protein-L-isoaspartate (D-aspartate) O-methyltransferase): involved in, IMP PMID:18245331
- Eig71Eh (Eig71Eh): involved in, ISS PMID:8568884
- AttD (Attacin-D): involved in, IEP PMID:18654628; IEA
- Eig71Ef (Ecdysone-induced gene 71Ef): involved in, ISS PMID:8568884
- Camp (Cathelicidin-like antimicrobial protein): involved in, IMP PMID:28245983
- NimC1 (Nimrod C1): involved in, IMP PMID:19890048
- BobA (Brother of Bearded A): involved in, IMP PMID:18245331
- PGRP-LE (Peptidoglycan recognition protein LE): involved in, IMP PMID:17129215; IMP PMID:28579255
- Vps33B (Vacuolar protein sorting 33B): involved in, IGI with PGRP-LC PMID:27496733; IMP PMID:27496733
- AttC (Attacin-C): involved in, IEP PMID:18654628; IEA
- Rac2 (Rac2): involved in, IMP PMID:17903178
- DptA (Diptericin A): involved in, ISS PMID:2125051
- BomBc1 (Bomanin Bicipital 1): involved in, IEP PMID:18654628
- CG42638 (uncharacterized protein): involved in, IMP PMID:28579255
- CG7408 (uncharacterized protein): involved in, IMP PMID:18245331

Genes annotated directly: involved in, IEA (5):
- CG30062 (uncharacterized protein)
- Rab14 (Rab14)
- CG8492 (uncharacterized protein)
- LysB (Lysozyme B)
- CG7798 (uncharacterized protein)

Further genes annotated to more specific terms (149):
18w, akirin, Anp, Ars2, Atg6, aub, BaraA1, BaraA2, ben, betaCOP, BomS1, BomS2, BomS3, BomS4, bsk, cathD, CBP, CecA1, CecA2, CG11159, CG13551, CG13994, CG14411, CG14722, CG16756,
CG16799, CG32795, CG42359, CG42564, CG43055, CG6168, CG6421, CG6426, CG6429, Coq2, Crag, Cyp6a20, Diap2, Dif, dome, DPCoAC, Dredd, Drs, Dso1, Dso2, eff, egr, eIF3f1, EMRE, Etl1,
Fadd, faf, Fit1, foxo, Glyp, GNBP1, Gprk2, grass, GstO2, Gyc76C, Hat1, HBS1, hep, Hr78, htl, Ide, IKKbeta, IM18, imd, insc, Jra, kay, key, Kots, kug,
LanB1, lectin-24A, Lectin-galC1, Listericin, lncRNA:CR33942, LUBEL, LysD, LysE, LysP, LysS, LysX, MED6, mir-308, modSP, mtd, Mtk, Myd88, Nsun5, NUCB1, Nxt1, PDCD-5, Pebp1, PGRP-LA, PGRP-LB, PGRP-LC,
PGRP-LD, PGRP-LF, PGRP-SA, PGRP-SB1, PGRP-SB2, PGRP-SC1a, PGRP-SC1b, PGRP-SC2, PGRP-SD, Pp1alpha-96A, PPO1, PPO2, Prosalpha6T, psh, Rala, RluA-2, sax, Sec31, sick, slif, SP2353, Sp7, SPE, sphe, sphinx1,
sphinx2, spirit, Spn38F, spz, Sr-CI, Su(var)2-10, subdued, Tab2, Tak1, Tasp1, Tep2, Tep3, Thor, Tl, TM9SF4, Traf4, Ubc7, Uev1A, unc-45, upd1, Vap33, wntD, wun, Wwox

GO term: defense response to bacterium
Reactions triggered in response to the presence of a bacterium that act to protect the cell or organism.
Identifier: GO:0042742
Synonyms: defence response to bacteria; defence response to bacterium; defense response to bacteria
Parent terms: is a defense response; is a response to bacterium
Child terms with annotated genes: antibacterial humoral response (33); defense response to Gram-negative bacterium (111); defense response to Gram-positive bacterium (49); male-specific defense response to bacterium (1); peptidoglycan recognition protein signaling pathway (20); antibacterial innate immune response (2)
